TISSUES, CELL TYPES AND ENZYME SOURCES (part 2 of 6)
Homo sapiens, Enrichr library TISSUES Curated 2025

Set type: genes or proteins expressed in a tissue or cell type
Resource: https://tissues.jensenlab.org/Search

Genes, continued:
DNAI1, LRRC8D, SMOC1, OCIAD1, NPAT, LILRB2, LPAR4, RYR2, APRT, GJA8, ZEB1, ZNF8, KPNA6, TSPAN17, CMYA5, ATXN2L, WDR44, SAFB, EPHB4, GRIN2D, ZNF250, MFN2, LIMS3, CREB3L4, PCDHGA11,
DGCR6L, ABITRAM, EPB42, TMCO5A, NPIPB3, NEUROD6, CD99L2, TRMT10C, CTNND2, CTR9, THBD, GNB2, IRAK4, DDR1, ARHGEF28, FN3KRP, BBIP1, SRR, MFAP3L, TNFRSF21, NTSR1, GNB1L, FAM86B1, ADAMTS1, EEPD1,
SMYD5, TMSB10, NKD1, CALHM5, ACSM1, MAB21L2, CFH, DPP7, LRRN2, SACK1H, SLC66A3, RPS6KB2, KRTAP5-2, WNT10B, TIMM22, LLPH, B3GAT2, OPRD1, TIMM8A, NUDT8, NKTR, ZNF467, BAZ2A, SGPL1, RAB23,
ZNF335, AP1G1, PPP6C, CDC6, NIPSNAP3A, SPIN3, AMER3, ZFP82, MECOM, TTC23L, SRSF10, KCTD10, ATPAF2, SDC4, RASGRP4, DHCR7, SERINC3, XIAP, SYCE1, SLC10A7, ZBTB18, ETV7, RARRES2, INSYN1, RPTOR,
RNF187, MED13, TPK1, FCRL5, SST, HIGD2A, PDZD11, TGOLN2, GDAP1L1, OSBPL5, MAP7D2, SHOX, TTI1, PECR, CCL3L1, GLMN, CCDC59, TGFBR1, PSMD9, PCDHB15, PLPPR4, CUX2, NPPB, ZNF556, MRPS15,
TMEM212, ZBED5, GZMK, DEFB123, NT5C1A, DTYMK, GTF3C3, S100B, PKN3, SPTAN1, ALG13, SLC23A1, KDM6A, UTP14A, CLEC6A, RND2, NXT1, CLN5, MTSS1, STON1-GTF2A1L, MEAK7, METTL21A, DLG1, PDE5A, SETDB1,
SHROOM3, ZCCHC9, DRG2, SNRPB2, CX3CL1, CDH17, ASDURF, DELE1, PLA2G4A, FABP7, CRHR2, PTGER3, KRTAP8-1, CDK20, UBR7, EIPR1, DLX6, ELANE, NAA20, KIF16B, SKA2, SNRPD3, ADH6, PARP14, HDAC11,
SNX3, DEGS1, ANAPC5, SUPT3H, TMEM161B, PSTK, LIMK1, RAB39B, UBE2B, USP43, S100A2, MTRES1, CRACR2B, ZMYND10, NABP2, BICRA, MAN1B1, TMEM125, CHST2, PLK2, COPZ1, BEST3, BTNL3, ODAD2, NUDCD2,
SPRY2, ATL2, ERCC6L, NAGPA, DPY19L1, LAMTOR4, CNBP, RSBN1, PLPPR1, CD109, ERMP1, ACLY, PAICS, H2BC11, SAP30, TTYH2, CHP2, GPHA2, F12, ICAM4, TXNL1, RND3, RSPH14, NRIP3, RCSD1,
BDP1, SLC25A32, KCNJ15, PADI1, LAMP1, DDX17, AHCYL1, PLA2G4E, USP30, FJX1, HDLBP, PRR5, EMCN, TBC1D22B, DPF2, SELENON, PDCL, TC2N, NXPE3, OXR1, BRINP1, TACO1, SIPA1L2, CDC34, DUSP2,
PROS1, MDN1, OR5A1, PCDHGA3, RAB4A, MAGEH1, ARHGEF5, UNC5D, INPP5J, FBXL12, UNC13A, ZNF658, CD24, CMKLR1, FBXL22, BATF2, LMO2, DEFB108B, RUMY2, C2CD3, NOL11, UTP15, MYO1E, TIMM9, POM121C,
ITGAX, CCNH, LRRK2, H3-3B, COQ6, TSR3, ALDOC, ERBB2, TRIM8, NLRP6, NPC2, ID3, ANKZF1, SLC7A2, SCAP, MRPS30, RGS17, HDX, ZWINT, MMP2, ENG, FBXL20, KPNA1, SLC5A6, SEC11A,
SLCO4A1, CYLC2, GSK3B, SPATA25, ARFGAP1, IGFBP5, BRINP2, ACTRT2, RACK1, KIAA1210, HORMAD2, FSCN2, IZUMO1, TRAM1, RHOA, JMY, PPP1R3C, KDM4A, CHST10, ZNF287, AKAP14, VIRMA, KDM7A, SFXN4, OR4C13,
TMLHE, STN1, RBBP9, HMGXB4, PPEF1, CHMP5, USP13, P2RY8, MAGEB18, NLRC4, AARS1, SPRY3, CUEDC1, ZNF600, RMP64, NUP107, RAD18, MREG, SLC25A37, DEFA1, FAM110A, RPS2, STPG3, BNIPL, CYP4F11,
KCND2, OR52D1, GNG7, SYT4, GBP7, DHRS7B, SNAI3, OR5K1, PAOX, NOXRED1, OTOG, KIF5B, MPC1, RBBP8NL, LYG1, TLCD4, TUSC2, DCAF4, MAN1C1, TTC14, METTL1, LYZL1, LUZP1, MYO18B, DPPA3,
CXCL3, KRTAP12-3, BLOC1S1, ZNF155, COLEC10, SENP8, IFI44L, CCNB2, CYCS, NFKBIB, FRMD4B, DHRS2, UTP4, KRTAP10-6, VCPIP1, PYROXD2, TDRD10, CDKN2D, ABLIM1, ESCO1, TRAP1, ECHDC1, HOXB9, TNFSF4, CNTFR,
YPEL2, RUSC2, KRTAP21-2, RAB33B, THRAP3, ABCA12, NELFB, NPRL2, CBR1, ENGASE, NTMT1, DNAH17, KCNB1, CD27, TP73, POU6F2, SIRPB2, RCHY1, GRAMD1C, CLIP2, CHCHD4, CCSAP, TLCD3A, COL16A1, IGSF3,
PRG2, H2BC12, FNDC4, H1-2, CD163, PCGF1, SNX22, MYO15A, SMPD3, TOE1, VCPKMT, FOLH1, RAB18, DCTN5, ARMC8, PRPF8, CTNNBL1, SLC35B2, MAP3K7CL, JAK3, ZNF253, CLNS1A, EEF1A1, OLFM1, GCH1,
ITGAM, PABPN1, HLTF, ITGA5, MS4A3, EGLN2, NEK4, GPC5, PLEKHO1, ACTA2, BHLHE40, GABRG3, EXOSC6, TMEM147, ILRUN, ANKRD44, CLEC12B, AMMECR1, REEP5, HSD17B3, FHOD1, MBTD1, AGAP1, SOS1, OR6Q1,
STEAP1, KRT75, SAA2, RPL27A, CHODL, DOP1B, TBCD, PERM1, PRRG3, CNOT8, RENBP, TANK, WSB1, SARM1, COQ5, TOP1, CDK5RAP1, STAT5A, GPR85, JKAMP, PF4, GPX8, PCDHA1, CACNA1H, TMUB2,
LHFPL6, SPRY4, IER3IP1, AURKB, MBNL1, PDZD7, FAM24B, RPGRIP1L, CD8A, PEX2, TCF21, NCOA6, C1QBP, VPS13C, GLYAT, FOXK1, REPIN1, PRDM14, SV2A, TBC1D15, TUBA3E, GET1, MAPK14, TNS2, EPS15L1,
DDX28, GPR156, WDR13, SPOCK2, CA14, EIF1B, SUN3, NLGN4Y, PWWP2B, XAF1, RPAIN, DISP2, ABHD18, PTPMT1, CRIPT, SCAMP5, CCDC62, HAO2, DAPK1, TIFA, NAF1, CLDN6, TBXT, ZG16, OIP5,
SASS6, MACROD2, PADI4, FAM131B, GP9, ASCC2, STX6, GPR179, TMEM177, ORMDL1, STRADB, PARD3, SHKBP1, ZC3H18, GRTP1, MKRN1, OLA1, VSX1, MAP3K20, WDR45B, AQP5, CTSS, TEX55, PSMF1, CROT,
RAB2B, OR6X1, SPTBN2, KIF3C, PPP1R7, SLC1A3, TARS3, ABCB6, MGAT5, MTMR2, RMND5A, KYAT3, PSMA6, CORO2B, RAB3B, DAZL, FBRSL1, SPICE1, HHLA2, CDHR5, SLC39A2, SAP18, MED6, TBL3, NYNRIN,
PKHD1, FOXR2, RPRML, KNCN, KCNJ10, GRIPAP1, SH3PXD2B, XPO4, ZNF804B, TM4SF19, ARRDC2, GNG2, CNN3, RP1L1, NAALADL2, FANCF, ABCG1, TM4SF5, GC, C1QB, AIRE, SYN2, OLFM4, RPL39L, ZNF276,
SGCE, PTGER2, USP48, MIB2, GABRA4, OR7A5, GLIPR1L2, P2RY10, ZCCHC14, PSKH1, PCYOX1, ERAP1, RBM12, NRBP2, THAP3, USP8, ABHD8, KCNIP4, PCDHGA1, TLN2, NDUFB11, AP4B1, ECH1, SIX3, ADAM10,
OAS2, FAM174A, GCAT, ARL8B, KRTAP17-1, SPA17, TBK1, USP45, UBE2R2, TSSK4, SLCO2A1, KLK5, RAB1A, ZFC3H1, BRIP1, RHOJ, TSHZ3, SEPTIN12, PALM, GLIS3, CORT, ARRDC3, LTBP3, SLC25A38, ABCB1,
CPA1, CSTF2, AMOTL1, CPNE4, NEDD9, DHX57, SMPD2, ITM2C, LDHAL6A, ZNF143, RUVBL1, MAMLD1, SOX2, ASAP3, GPR75-ASB3, RAB6C, SLC24A4, SCARF2, KCNJ1, TLE6, ABCB4, KRT15, CAMK2N1, SLC6A18, FOXD4,
GALT, TM2D2, TMEM41A, CDCA3, HDAC8, KRTAP4-6, NAPEPLD, CFAP47, TECPR1, KCNIP2, TCTN2, SLK, ARFGEF3, DMTN, CACUL1, ITGB6, OSBPL10, AGBL3, SYNCRIP, UTP23, MYO16, PIK3R5, RNF20, EPS8, ETHE1,
FEM1C, EEF2, SLC16A6, LOC102724652, RNLS, CSAG2, GRM2, ZNF33A, TMEM258, GID4, SLC15A3, RPP40, SUV39H2, UNKL, DOCK5, GRIA3, PLAT, OR10J5, CLEC2A, MATR3, CD55, CNGB3, POC1B-GALNT4, AGRP, TNFRSF4,
KRTAP7-1, PIK3IP1, HAUS4, GPR143, ATP5F1A, RAB25, TMEM214, LYZL4, MRPL46, PIP5K1C, PSMD7, MAGEB4, HECW1, INSIG2, HIBADH, RPL36, RANBP2, KHDRBS2, SSBP4, ARHGEF10, TIMM13, RFC4, COX6B2, DHX29, ULBP1,
KLRC2, SHISA2, SP3, WBP1L, SOX13, DHRS9, EOMES, SLBP, SPSB3, AKR1B10, MED12, CT55, CLCA1, MROH2B, RNF185, WNK3, ZYG11B, GTF3C2, ACE2, SMARCC1, FCAR, HAGHL, SULT4A1, BACH2, LYPD6,
KNSTRN, COL4A3, ZNF487, APLP1, C2CD5, IQGAP3, CDK13, DLK2, PLK4, S100A6, ATP6V1G2, SRSF3, TRIM17, NEMF, PANK3, LRRTM2, ADAM9, PPP1R27, FUT5, SERTAD2, ZFP62, COPS7A, LMAN2L, CYB5R3, IL1RAPL1,
FBXW8, SYNM, TMPRSS13, OR2J3, AKAP5, CPNE5, MARCHF1, SNX19, JAG2, CDK5RAP2, PTPN20, SH2D6, NECAB2, ZDHHC3, UPP1, TNFSF18, FZR1, ATG4B, EHF, STAC2, VPS9D1, NHLRC1, COL14A1, AP2A1, RPL36A,
RIPK1, CFAP210, SLC2A14, ATF3, ZNF682, LMOD1, SCAF1, VPS13B, NDUFAB1, FYTTD1, MAGOHB, ZNF142, ZNF211, EIF4E2, LSG1, COL4A4, KCTD17, HTR4, HEATR1, COLGALT1, MYO9A, FBXO27, SPINK8, CACNG7, CCDC141,
ERLIN1, B3GNT6, SFXN5, ATF4, IDH2, TUBB4B, PPOX, NARS2, NMNAT3, PEX16, BRWD1, CLBA1, TNFSF14, NCCRP1, RNF5, P2RX2, GTSF1, DCX, IMPDH1, INMT, HYCC1, FAM162A, KRT16, CCDC6, PRRC1,
GPR148, ZNF518B, ABLIM2, FOXF2, TRPV1, APCDD1, PARP1, BICD2, ARHGAP19, CCDC106, GEMIN6, ATF6, ARHGEF16, RPN1, PZP, ANGPTL1, TCEAL7, FAM171A1, LCMT1, PMM1, SOCS2, STAB1, SPON2, GRINA, TRIM13,
NDST3, CELA3B, STRIP2, S100A12, COASY, SERPINB11, GAR1, TMEM95, MZT2A, LTN1, RAB7A, HERC1, NUDT2, SLAIN1, OGFOD1, MSANTD3-TMEFF1, SUCNR1, NELFCD, SLC7A9, LEAP2, CYS1, UPK3A, RNF24, CD96, LXN,
FANCL, GMNN, PPA2, TPBG, PCBD2, QTRT1, COMMD7, ACOT11, IL17REL, TPR, ZNF157, EEF1AKMT1, LSM12, PIF1, PIN4, NUP153, GBX2, YJEFN3, ZBTB25, PLPP5, GJB7, RHCE, SRSF5, ART5, GGTLC2,
ERCC8, YES1, KCNH4, KLK15, LRP5, PALLD, FBXO15, SLC12A8, PIRT, ZNF37A, NF2, KLHDC9, RPS3A, MOB3B, KIAA1586, RBM48, VIPR1, SEZ6, ZNF83, SLC37A3, GAST, EDA2R, ICAM3, CENPU, MEMO1,
TNIP1, RBM3, GHDC, EHD4, NPVF, SPATA31A7, ZNF593, ARHGAP26, MRO, PCYT2, MALSU1, CDC42EP4, ZP3, ARHGAP23, SLC25A24, SNRPA1, CBX5, GP6, LAMB3, SPATA31D3, CCNE2, EFCAB11, SEMA3A, KNOP1, PAWR,
COMMD10, ACTR3, LRRC8B, BCL3, TIMMDC1, CAPN10, ALG3, LOC102723553, DNAJB11, SATB2, RIPPLY3, SLC35G1, SLC47A1, SACK1C, ZNF343, HSPA12A, MYL5, SYT8, SNTG1, GON7, PCDHB11, AMZ1, SLC41A1, CDKL2, ZFR,
CELSR2, AADACL2, PM20D2, INSIG1, PON2, ANKRD27, TSPAN4, TTLL13, CDC42EP3, KLF7, EPPIN, GABRA6, MRGPRD, CHAF1B, FRMD6, NDUFA12, WDR91, FRZB, ACADL, DDA1, TP53I11, DISC1, UBLCP1, CTHRC1, BCL11A,
PATE1, SNCB, HS3ST3A1, PTP4A3, TTPA, ADPRM, DNAL1, GNA14, FARSA, FAAH2, MCM4, ATG5, GCN1, TMEM63B, ERG, GPR171, LY96, OR4M2B, TIMELESS, TMEM167B, LONRF1, COPS3, GABRA2, MYH8, CCDC91,
DCHS1, MSRB3, MBOAT2, CSNK2A2, ERFE, MRPL55, CAND2, TXNDC8, ABHD14A, THUMPD3, PODN, ARRDC4, MCOLN1, AFF2, PUS7, TUBB2A, NWD1, ZBTB39, DYNLRB2, GRIN3A, H2BC14, ZNF92, CIMAP1D, TMEM219, ETV1,
ZNF558, DOLPP1, ZCCHC13, PLXNB1, HAAO, ACTR3C, MPP3, NAT9, PIK3R6, MICA, SETD4, NUDT19, TRMT10A, MICU1, LRRTM3, IRF4, NUDT12, RIPOR1, RECQL5, ASF1A, AOX1, TNFSF12, SMG7, NT5C2, FASN,
KCNC2, CFAP410, ORMDL3, MEIS1, SRP54, SPAG8, FBXL16, P2RX5, PISD, TEP1, TMEM254, LHX2, ZNF431, SPIN2A, OXCT1, S100A13, CRYZ, NPEPL1, SEC62, CWC15, ARID3A, GPLD1, POLA2, PIGV, PKDREJ,
PARG, ZNF175, FTL, MDM4, TTLL12, STAB2, SPACA6, ALG5, PRELID2, SLC22A17, DOCK4, ZNF681, TBC1D7, PPP1R35, FKBPL, ASPRV1, PDLIM5, IDS, COX5B, IL20, ALS2CL, CNTNAP3, FLRT2, GDPD3, TNFRSF25,
FARP2, NFKBIZ, NEK10, ZSCAN18, STK11IP, TMEM232, H1-0, ABCB5, SOX7, EPOR, XKR4, PDE4D, TAS2R50, OCEL1, STXBP6, MPHOSPH9, PARP10, ARHGEF39, CLTB, ENSA, ASH2L, SACK1E, ZNF521, ADGRL2, ING4,
PLPP7, LRATD1, ZNF512B, CHMP1B, IYD, VRK3, LEMD2, PORCN, PLAC8, ZDHHC23, SLC16A10, UTS2B, KRTAP10-1, ZXDA, HNRNPD, ADCY9, GPM6B, EIF5AL1, DSCAML1, SCN7A, BPIFC, CHRNA1, TPST1, CRAMP1, GPR65,
MYO3A, TM7SF3, H2AZ1, PSMC3IP, ABL1, HEATR5A, CBLL1, MRPS7, TAOK1, MYLK, BTAF1, PTGER4, OPHN1, TRIM61, RDH14, FHDC1, CORO6, IRF2BP2, ZNF506, TTYH1, SATL1, NPIPB5, TBC1D9, NR2F2, SPOPL,
GMIP, KIF22, KLHL18, ATRN, RPE, TACR3, RPL27, PFKFB1, EHHADH, UNC5CL, POU2AF3, RUNX2, STS, CASP1, PTPRE, PPP1R2B, SOCS4, PTPRA, CIBAR1, IRF2BPL, CIAPIN1, PDGFB, DRAP1, KRTAP12-1, SLITRK1,
PAGE4, MRPL50, RAD54L2, MCM9, HGD, ID2, DDX42, NDC1, CTAGE8, HOXD4, NRBP1, CYP2J2, GFER, SPEF1, NDOR1, LTF, CDYL, UXS1, ITPKB, USP27X, PEA15, NDST1, PNO1, DGKH, FAM151A,
SLCO6A1, PPP1R3E, LRRC19, SAMM50, TBXA2R, SLC17A4, SPANXA1, ADAT2, CIAO1, AGBL1, MPDU1, HPCA, TCEAL9, DLL3, TAMALIN, HNRNPDL, RCAN3, ACOX2, SLCO1B3, ZNF438, NTN1, MSL2, ZFP28, TMEM205, SIPA1L1,
ATG12, LTC4S, DHX30, UPF2, USP38, FSTL1, DRC2, KLHDC10, OXGR1, MTLN, NHLH1, IL36B, ZBTB11, SGF29, CBFA2T2, KHDRBS3, TBC1D8, DCAF4L1, MAPK12, A1BG, SLC25A27, EFNA3, CNTNAP5, NUP188, CPLX4,
THAP10, CYP21A2, FABP6, MANF, MESD, DHX58, SPATA2, TUBE1, ESYT2, SCARA3, HBA2, ECSCR, DYNC1H1, RGS11, SCRN1, PLSCR2, COX4I2, CDH11, LGALS8, DHRS4L2, PRCP, DDX3X, PIP4P2, ACOT8, ADGRG1,
UBE2G2, ALPK2, CD69, RMND5B, NDUFB2, TGFA, ZBTB40, TMEM45B, TBR1, CEP152, AIMP2, TFF2, TMEM116, KNG1, SPATA16, SOX21, PPP1R36, E2F1, SP8, EIF2S3B, TTC9, TUBB, ACADM, ARMCX3, SPOP,
P3H2, SPC24, SLC2A5, EFCAB3, KCNC3, CNIH2, PTGDR, ALG6, CABYR, ZNF136, SF3B4, PAK4, XDH, POLD1, ZW10, CD300LB, PLIN4, HASPIN, H2BC21, NKX2-3, NEDD4L, CMC1, OTX2, SPC25, LOXL2,
SLC9A1, ZNF486, FLOT1, IPO4, SUCLG1, MRPS6, CCDC186, STIM2, CYP2F1, FER, SAXO6, SEMA3C, RRM2B, CNTN2, SMPD4, ABI3BP, SLC33A2, MMP19, TXK, MPLKIP, TRAFD1, SPPL2C, SLC25A20, GUCA2A, SPATS2,
ALX3, BRD10, MFGE8, RAD23A, ANXA8L1, PLXNB3, PFKFB4, CHST8, FBXL4, TAS2R1, NKX3-1, DNAJA4, SLC9C1, TNFRSF10A, PYDC1, NAPG, COPS2, MXRA5, SH3BP5L, EGFL6, PPAN-P2RY11, STOML1, JADE3, NIN, WDR59,
PLA2G2A, ATP6V1A, SHC1, ANKRD16, ABO, ACTA1, TMEM106A, LCA5L, PLCG2, SULT1A1, DENND3, ZNF583, HFM1, TMEM130, LAMC1, PCMTD2, LRFN3, CD34, CCL22, GAPDH, SIGLEC8, HNRNPA2B1, GP2, SSX1, GSTK1,
GALNT5, EPHA10, AARS2, HOGA1, BDKRB2, WDR5, SFI1, SNRNP40, BIRC5, CARNS1, KRTAP10-8, CCNT2, CCDC47, HES6, ZC4H2, IFIT1, ROCK2, GABPB1, HAMP, ZSWIM2, PIEZO1, DMAC1, EVI2A, NDUFS7, NRROS,
TECR, RWDD1, CDHR2, SMAD9, BICD1, ADHFE1, CEP55, CHD7, SLC15A4, CDV3, VDAC2, GPKOW, SF3B2, SYT15, RASSF8, CEP72, LY86, MAGEE2, COL21A1, MAGEF1, WIF1, DUSP28, TTC8, TSC1, ZNF589,
SLC18A1, MVP, ADM2, DNPH1, MYBPC1, AFG2B, GUCY2D, LHFPL5, ELP4, ASH1L, HSPB7, RUFY2, TRIM22, TCP11, BCL2L11, MMGT1, SPIN2B, PLIN2, H2AC4, PCDHGC3, IMMP1L, ANTXR2, WDR81, PRELID3B, NDN,
KBTBD12, POTEE, TMSB4Y, RBMX, KATNIP, SCRG1, CKMT1A, PTPRU, CST9L, AIF1, NECAP2, FMNL2, TBCC, PLA2G2D, NUDC, H1-1, MYO5B, ZNF30, TREH, HLA-DQB2, GIMAP5, ATG4A, GRK1, HACD1, CLIC3,
SYNE4, CLCN7, MLLT10, ZSCAN23, ATP6V1H, KLHL12, FKBP14, CD7, CRLF2, MCTP1, RMDN2, HSP90B1, HMX1, ATP8A2, CHURC1-FNTB, NANOGNB, ADSS2, RAMP2, RASGRP3, PLEK2, KIAA1614, RPE65, SMARCAL1, NKX1-1, LARGE2,
COX6A1, DUSP11, ZBTB41, TMEM156, DNAJB5, SOX9, FGD2, ZAP70, CAVIN1, MRPL48, MT1M, LMAN2, ALDH3B1, MAX, TIPARP, WDR43, MRPL32, KRTAP6-3, AKR7A3, XK, PSPC1, SLC17A8, FCHSD1, DRD2, HSF4,
COL22A1, SNX7, RAB15, TMEM9B, COL4A2, VPS37D, KRTAP4-3, KIAA0040, SASH3, DES, TYW1B, MRFAP1, ZSCAN30, EIF3L, DUOXA1, NAALADL1, ZNF410, EXT1, MGME1, SPRR1A, PPP2CB, NME3, ZNF382, PIAS4, DNMT3A,
KRTAP9-4, FBXO2, FNDC9, HAND2, ZNF492, TXNIP, ATPAF1, PML, SEMA4G, STC2, ZNF407, H1-5, SRRM1, NFE2, PCDH17, PEMT, PDZD4, PBLD, PTBP2, NPS, TPM2, NHERF1, COMT, USP44, SLC12A3,
SERPINB13, MAP3K12, PRND, POLDIP3, MEAF6, CALB1, PYCR3, AKAP12, POM121, SLC16A12, VPS13A, YOD1, PDE6D, MT1E, SLC34A2, CHAC2, CCL24, FOLR3, PPEF2, POLR2J, MRPL52, COPA, NAA60, LPAR1, LHB,
PCDHGA12, TMEM268, ITGA11, IP6K2, MRAP2, HUWE1, SLC25A28, LHX8, MPV17L, PSG2, RIMS2, KCNC4, ARL6, CMTM4, DPH7, RB1, KCNK5, STX1B, VPS26A, PITX1, RHBDD3, ATP6V0D1, ETFDH, HECTD2, RPUSD4,
YBX3, KBTBD3, C1QTNF9B, PDE1B, MYCBP, HAX1, KRABD4, INHA, GPATCH2, CABIN1, KRTAP12-2, PTPN23, F8A1, MARK3, DHX40, CRTC1, ZNF664, C8B, IER5, IGF2R, CDC5L, AKR7A2, ERMN, SLMAP, RGS4,
ZNF236, TMEM134, KCP, PRLR, ADGRL1, ETV2, ITGA6, TSPAN31, RBM11, CMBL, DEPDC5, NDUFA5, ASPG, OPRM1, FBN1, KRTAP1-5, ACKR1, IDH3A, SEMA6D, KRTAP6-2, GNPTG, WWC1, LMNB2, RTN4, SIRT7,
PLA2G4B, APBA1, ZNF706, IGFN1, TAF6, TMEM260, POLH, CYP7B1, DARS1, SLC44A5, GRAMD1A, EXTL1, RASEF, CTDP1, SHLD3, EMP1, VAPA, ITGAD, TECTB, SGCB, ITPRID2, COL12A1, SCG5, NBPF12, N4BP2L2,
NME9, DCD, BIN2, ACSS3, SNAPIN, DLX3, KDM4B, C1GALT1, TFIP11, AQP3, MPPED2, KIF17, ZCWPW1, SPIC, MARS1, HIRA, HSPG2, SEZ6L, THNSL2, ZNF777, CYB561, SPARC, ISL1, BRF2, SLC39A13,
TOMM40, VPS39, ZNRF3, ASIC2, IRX6, TFPT, ZNF443, CCDC38, PRPF38A, FOLR2, DQX1, VSNL1, GMPR2, PTMA, PEX5, KRT23, NPHP1, ZSCAN26, WDR1, B4GALNT4, ST18, SLC16A14, GLRX3, RPS10, EP300,
PPWD1, GALE, HOXD9, MEGF10, ARAP1, PNKP, HLA-E, RGPD1, EPHB2, QRFPR, LRRC32, TOX, FLRT1, FZD7, LENG1, PPP1R12B, AGTR1, OR2S2, RBMY1D, LIX1, ST3GAL4, CTAG2, FCMR, STARD3NL, KRT4,
ZNF548, SYNPR, TM2D1, SH3RF1, LNPEP, ALAS1, INPP5F, CHD9, RAD51D, CACNA1F, DUSP15, NAV1, PNPLA6, LAMB4, NCOR1, MTERF4, LZTR1, CALHM4, PRKCG, SPATA20, SIRPG, FAM81A, MZF1, SLC25A21, PALD1,
IFT57, F2R, NXF3, NEK5, XRN1, HIPK4, TK2, PAPSS1, RAB40C, PARPBP, TRPV5, MEP1A, SPSB2, ABCB11, TRIP13, GALNT3, MTMR9, STUM, SLC25A1, SMAP1, GFAP, SSB, NAP1L5, CLCN6, COLQ,
ACMSD, PLCG1, KHDC1L, LYSMD4, COX6A2, FKBP15, PRAP1, RAB8A, SH2D4B, BSCL2, RGS7BP, PLA1A, SULF1, PURG, PACSIN2, KCNA1, HAGH, EIF3J, EIF3B, GRK3, CYSRT1, SERGEF, PACRG, LYRM9, BNIP3,
USF3, ROMO1, SIDT1, SACK1F, TPRX1, PARL, GATAD2A, KRT5, ANO2, FRMD8, SAR1B, IFT43, RNF144B, DMRTC2, SRD5A3, PRR16, RPL31, ACSM3, PEX11A, GSTM4, TRIM56, ZBTB2, GLYATL1, SS18L1, PON3,
TTC7A, SH2D3C, NPAS1, METTL24, ZMYND11, IL33R, CYP2C19, APOH, TRPM2, GRM1, KIF20A, SPOUT1, LRAT, ZNF672, FAM53C, ANKFN1, KCNMA1, SEPTIN5, NBAS, TMEM128, ZNF862, HSPA6, TMED7, PPP1R14B, GGNBP2,
YIPF1, NPM1, AGO3, IFT22, MFSD6L, PSMD1, PLCL1, LSM2, ODAD1, NMS, CTDSP2, SYNE1, TPCN2, ARHGAP17, HNRNPAB, ZC3H4, TRIM60, PHF20, CCSER2, FGF20, ANAPC16, SLC38A7, PINLYP, TIMM8B, REC8,
FAIM, PALS2, TUBGCP2, GJB1, CSHL1, MYL12B, H2AZ2, RHD, EXD1, SERPINB8, ZNF827, ALDH5A1, PTPN7, RCC1, SELL, TADA1, TAF11, GPR12, GPRIN2, ZNF79, MIGA1, EFHC2, EIF1AD, SYNJ1, NTSR2,
HILPDA, ZNF565, DECR1, TNNI2, SERPINI1, AGO2, EFEMP1, CADM3, TMCO1, PTGIS, CKAP2L, OVCA2, KLHDC3, REEP1, PAXBP1, MAPT, RPS6KA5, GLO1, SGSM2, LHFPL2, PNMA2, MAGED4, LRRC70, PLIN1, SUSD1,
SSX2, CASKIN1, GUSB, MED4, HCK, CAMK2G, LILRB1, DNAJC6, TPD52L1, SPTSSA, NPHP4, CAMLG, RHOG, PPP1R9B, DCAF8, FSTL3, SDHD, LAMP3, PHF14, ADGRB3, BRD7, ZIC4, RNF14, TXNDC2, MAP1LC3B2,
CISD2, UBE2D3, TRPM7, COL5A1, FXYD5, MICOS13, TRAPPC14, TRRAP, FAHD2B, GDF15, ANPEP, KCNN3, SERPINA12, TES, TFB1M, CFAP53, POLE4, NPRL3, ZNF536, CPED1, ZDHHC12, DYNLT2B, NXNL2, CELF4, CEP295NL,
IL17RA, PPP1R14C, SLC66A1, NMI, CASP8, ABCF2, POTEF, DLEC1, GFI1, DEFB126, AVEN, VWC2, GNPNAT1, UPK3BL1, STT3B, DCPS, OGFOD2, MAP3K2, NAP1L1, STAM2, CCS, SGSH, ZMAT1, P2RY4, TDP1,
LIPC, SH3BP4, ZNF704, CD74, ISL2, PDZD2, SLC7A7, ARHGEF10L, TLN1, STX5, ATP6V0D2, ABCF1, SLC25A40, OR12D3, GMPPB, CHST9, SEC61B, NINJ1, ST8SIA4, PFKFB2, XPO6, RNF43, ATOSA, IMMP2L, JPH3,
GOT2, LUC7L, APOA2, TXLNG, CRYBA2, PGAM2, CRCP, MPND, ICOS, OPA3, TMEM41B, INTS3, CHID1, KRTAP10-5, SLC4A7, PDIA2, RRP36, VIL1, EPB41L5, ANKRD46, CNOT10, ANKRD45, FLNC, CHAD, OR8D1,
POU2F3, SLC22A15, ZNF134, MINPP1, MED25, TMEM119, MAOA, COPB1, COCH, LHCGR, OPN4, SASH1, IRX1, KLHL38, UPK1B, DRC1, PTPN22, NECAB1, MTARC1, MND1, ADAM17, CCDC70, HSPA2, ALOX15, SLC25A39,
GOLT1A, VAC14, LSM1, TNFRSF9, CSNK2B, ZNF775, ELOVL7, PDGFC, SBF1, TMEM222, GYG1, RBMX2, SLC12A1, SND1, CHST3, DEFB118, KLF5, ASB18, ABCA7, TEX38, EZH2, CCKBR, OSBPL11, REP15, ZNF713,
PPM1H, CDCP2, FOXA1, RNF152, RUFY4, IL6R, DEPDC1B, NRF1, ADGRB2, DENND11, PRKAR1B, KMT2B, FDX2, TEN1, ARPC1B, TMEM267, LNPK, CEACAM21, RPH3A, DERL3, ACVRL1, USP3, VTN, PLEKHH2, CPSF7,
ATG13, DEFB106A, OSBPL7, CAV2, ARMCX6, HTR1F, PTGR1, TXNDC16, WDR24, AKIRIN1, MSTO1, TRIML2, MKLN1, GIGYF2, DNAJA3, MRPL30, DHX32, AIFM1, JADE2, PLD6, FGD4, FDFT1, MSL1, KDM2B, PITX3,
ZKSCAN7, TIE1, DIRAS1, FCGR2A, SMAD1, ATP6V1G1, NCKIPSD, SYTL2, ANO3, SPATA6, FARSB, PPFIBP2, POLR3E, CHD4, DEFB127, KRTAP1-3, MBL2, MYL12A, HRNR, RNF138, PTDSS1, TRAPPC5, CLDND2, APOLD1, RAB5A,
EDDM3B, OTUD3, LRP11, SPINK7, DPT, DUSP9, SLC12A5, MOGAT2, DGKD, SLC6A20, RETN, RASA2, TRIM39, LRIF1, MOCS2, SMARCA1, RFPL2, RGPD5, NCR2, CPA2, RFESD, SEL1L2, SH2B3, RALB, RBM38,
BTBD6, TFB2M, COX17, TXNDC15, HMGA2, VPS53, ESRP1, TMEM68, ESPNL, RAD54L, MAP3K3, NGRN, CCDC34, OTUD4, AK3, CYP11A1, XYLB, COL28A1, SDCCAG8, CDH4, DCDC1, TRIM2, HSP90AA1, TEX13B, NMNAT2,
SRGAP1, ZNF275, MAFB, AKR1C3, PFDN1, FOXQ1, IBTK, HBP1, THTPA, TDRP, TNK1, ARL16, SETX, ZNF726, ZNF793, LY6K, UTS2, ACTR10, CYP2E1, TTC28, XXYLT1, U2AF1, CCDC33, CEP135, BCL2L1,
HMOX2, LGR5, RFC2, CFAP91, C1QTNF3, NT5C1B-RDH14, ANG, L3HYPDH, TCEA1, CSTB, CSAG1, PHF2, EVA1A, SCYL1, ARL4C, GUCA1ANB-GUCA1A, PCYOX1L, CHSY1, TTLL2, SLC35G2, TRAF5, TMED9, OLFML2B, SCN11A, RPL9,
ZNF385D, ZNF414, ABT1, CERS6, FLT3, CDHR1, SLC38A9, B4GALNT2, SLC5A1, MAGEB2, CHST15, SNTB2, PPP1R2C, ADH7, RASSF9, ULK1, TLE1, TNKS2, CTTN, CDK3, PRDM11, FKBP8, SLFN11, GPR152, SYCE2,
COQ2, STK26, CBX1, CXCL17, MAGEA1, RPL6, ZNF274, CBLIF, PAX4, HNRNPLL, ISCU, SAMHD1, LAPTM4B, CLIP4, ATP13A4, TEX101, MRM3, ANXA10, PLAAT3, INSL3, UCHL5, GPSM3, PPDPFL, PSMD5, PLEKHG7,
PWWP2A, DNAJB14, PFKP, RPS18, TRDN, APH1A, ATP4B, METTL17, PHF21B, SMAD7, EFCAB6, SH3BGRL2, UBE2O, MRPL15, GGT5, MAPRE3, ST8SIA1, DNAH10, MUSTN1, CHRAC1, PABPC5, TNFSF10, NTAQ1, PLAAT1, SHMT1,
OR51B5, WFDC9, ADSS1, TMEM26, ECPAS, SERAC1, METTL4, NAV2, LPAR2, COX14, CFAP221, TKT, DIPK1B, ARSF, ADIPOR2, FOSL2, SHCBP1, ADAM21, KDM4D, TBX21, SSX2B, UMODL1, CDK16, HELLS, LRRC1,
THUMPD1, EDF1, KRTAP20-1, FPR1, AGPAT5, SLC25A12, IKZF5, NKAP, MPZL2, ZNF460, PDCL3, PGAP3, TMEM154, AFM, TMEM38A, POMK, CARS2, PRKCSH, CTSG, TANGO2, MRPL14, MYORG, ARFGAP3, E2F3, CES1,
GCNA, ENKD1, KIF23, PIK3R1, LARP6, S100A7A, SLX4, HSDL2, AAMP, SLC2A4, PPP4R4, LRRD1, MEF2C, CLEC10A, GYG2, RABEP1, NMUR1, HINFP, ARL4A, AVIL, VASP, FMOD, TMEM184C, ASB5, SMPDL3A,
ANKRD31, DDN, SLC38A12, LRRC37A3, GALNT11, ARF6, DCBLD2, SAA4, MYOM3, HES4, MIS18A, SMCR8, INTS14, TMEM174, ZNF610, SYN1, PPIL4, SLC12A2, DNPEP, GTF3A, ACBD5, FREM2, FKBP3, CAMK2D, RAB1B,
MKNK2, NOTCH1, SLC32A1, PTGDR2, PUM1, TCF20, LIMD1, WASHC2C, MCEMP1, TMEM184A, KRT84, BPIFB2, OPN1MW3, SEC14L5, CDO1, RPS17, SACK1G, ATP1A3, RASSF3, DAPK3, LIMS1, AKAP13, TRIAP1, TFAP2A, H3-4
